# Fascioliasis

Organism: Homo sapiens
Source: DisGeNET, all sources
Class: Disease or Syndrome

Score 0.1 to 0.3 (2):
CTSB, GLUD1

Score below 0.1, mostly text-mined (22):
CTSL, MT-CO1, SLCO6A1, GSTK1, ADA, EDNRB, ELK3, GAPDH, GOT2, GPR17, GSR, IL10, IL17A, PLG, PSAP, PRDX2, RCL1, SLC22A7, SLC17A5, HPGDS, PRRX2, LRRCC1

UMLS: C0015652
